# FGR

Organism: Homo sapiens
Source: Harmonizome dataset MSigDB Cancer Gene Co-expression Modules
Set type: co-expressed gene
Association: gene-gene associations by co-expression of genes across collections of microarray samples
Measurement: gene expression by microarray or RNA-seq

FGR proto-oncogene, Src family tyrosine kinase. This gene is a member of the Src family of protein tyrosine kinases (PTKs). The encoded protein contains N-terminal sites for myristylation and palmitylation, a PTK domain, and SH2 and SH3 domains which are involved in mediating protein-protein interactions with phosphotyrosine-containing and proline-rich motifs, respectively. The protein localizes to plasma membrane ruffles, and functions as a negative regulator of cell migration and adhesion triggered by the beta-2 integrin signal transduction pathway. Infection with Epstein-Barr virus results in the overexpression of this gene. Multiple alternatively spliced variants, encoding the same protein, have been identified. [provided by RefSeq, Jul 2008] (NCBI Entrez Gene Database, 2268)

Genes (32):
- AIF1 (allograft inflammatory factor 1)
- AOAH (acyloxyacyl hydrolase)
- ARPC1B (actin related protein 2/3 complex subunit 1B)
- CASP1 (caspase 1)
- CFP (complement factor properdin)
- CMTM6 (CKLF like MARVEL transmembrane domain containing 6)
- COTL1 (coactosin like F-actin binding protein 1)
- CTSS (cathepsin S)
- EFHD2 (EF-hand domain family member D2)
- FCER1G (Fc epsilon receptor Ig)
- FGL2 (fibrinogen like 2)
- FGR (FGR proto-oncogene, Src family tyrosine kinase)
- GMIP (GEM interacting protein)
- HCK (HCK proto-oncogene, Src family tyrosine kinase)
- IFI30 (IFI30 lysosomal thiol reductase)
- ITGAM (integrin subunit alpha M)
- ITGB2 (integrin subunit beta 2)
- LILRA1 (leukocyte immunoglobulin like receptor A1)
- LILRB2 (leukocyte immunoglobulin like receptor B2)
- LILRB3 (leukocyte immunoglobulin like receptor B3)
- PYCARD (PYD and CARD domain containing)
- RGS19 (regulator of G protein signaling 19)
- RGS2 (regulator of G protein signaling 2)
- RHOG (ras homolog family member G)
- RIN3 (Ras and Rab interactor 3)
- S100A4 (S100 calcium binding protein A4)
- SH3BGRL3 (SH3 domain binding glutamate rich protein like 3)
- TCIRG1 (T cell immune regulator 1, ATPase H+ transporting V0 subunit a3)
- THEMIS2 (thymocyte selection associated family member 2)
- TMEM127 (transmembrane protein 127)
- TNFRSF1B (TNF receptor superfamily member 1B)
- TYROBP (transmembrane immune signaling adaptor TYROBP)

Link: http://www.broadinstitute.org/gsea/msigdb/cards/GNF2_FGR
